# protein peptidyl-prolyl isomerization

Organism: Mus musculus
Source: Gene Ontology annotations
Aspect: biological process
Evidence codes: IDA direct assay; ISO sequence orthology; ISS sequence or structural similarity

The modification of a protein by cis-trans isomerization of a proline residue.

Genes annotated directly (4):
- Ppil1 (peptidylprolyl isomerase (cyclophilin)-like 1): involved in, ISS; ISO
- Ppia (peptidylprolyl isomerase A): involved in, ISS; ISO
- Pin1rt1 (peptidyl-prolyl cis/trans isomerase, NIMA-interacting 1, retrogene 1): involved in, ISO
- Pin1 (peptidyl-prolyl cis/trans isomerase, NIMA-interacting 1): involved in, IDA PMID:16554819; IDA PMID:29686383; ISO

Identifier: GO:0000413
Synonyms: protein proline isomerization
Parent terms: is a peptidyl-proline modification
